Organism: Macaca mulatta
Source: Gene Ontology annotations
Aspect: biological process
Evidence codes: IBA biological aspect of ancestor; IEA electronic annotation

Genes annotated directly (1):
- GTF2B (general transcription factor IIB): involved in, IBA; IEA

GO term: transcriptional start site selection at RNA polymerase II promoter
Any process involved in the selection of the specific location within the template strand of an RNA polymerase II promoter for hybridization of the cognate ribonucleotides and formation of first phosphodiester bond within the nascent transcript.
Identifier: GO:0001174
Parent terms: is a DNA-templated transcriptional start site selection; part of transcription initiation at RNA polymerase II promoter
